UBA5
Homo sapiens, Harmonizome dataset Pathway Commons Protein-Protein Interactions

ubiquitin-like modifier activating enzyme 5. This gene encodes a member of the E1-like ubiquitin-activating enzyme family. This protein activates ubiquitin-fold modifier 1, a ubiquitin-like post-translational modifier protein, via the formation of a high-energy thioester bond. Two alternatively spliced transcript variants encoding distinct isoforms have been found for this gene. A pseudogene located on chromosome 1 has also been identified. [provided by RefSeq, Jul 2008] (NCBI Entrez Gene Database, 79876)

Link: http://www.ncbi.nlm.nih.gov/gene/79876
Set type: interacting protein
Association: protein-protein associations from low-throughput or high-throughput protein-protein interaction data
Measurement: association by data aggregation

Genes (1114):
DDX39B PFKP HSP90B1 ALDH3A2 MAD1L1 PIN1 STK24 TXN NSUN5 UNC80 GNPAT TUBGCP2 NIBAN2 XPO6 ANKRD17 SNRPC CAPZB GNAS RTCB DDX46 GCN1 JUP EIF4A2 SNRNP27 RBMXL2
HSP90AA1 ZC3HC1 THOC2 ASNS NUDC PFN2 CHD3 RPL36 TUBB1 RPL15 CCNB1 SRSF4 RAD54L2 BTAF1 RNF138 KANSL1 SRSF10 PARVB HNRNPR KRT78 VSIG8 LRPPRC MVP FUBP1 RBM34
MYO15B ACTBL2 FAF1 ABCF1 PSMD12 TSR2 PCNT MATR3 PHGDH GSTO1 ATP5F1B NEK9 IGF2BP1 TMEM160 SMARCA2 PABPN1 ECT2 RBM39 HNRNPAB SNAPC4 SUGT1 BRIX1 BLM CUL3 TUFM
EIF3E PGK1 POLE KHSRP RPS6KA4 TIAL1 FANCI ELAVL1 RBM10 XRN2 NDC80 HADHA SFI1 SND1 TRAP1 SHROOM3 CCT5 TUBA4A CTPS1 LIN7A ATRX HDLBP CTSA USP24 COPS6
DSG4 SF3B1 KRT35 DDX6 PPP2R2D HSPH1 FERMT1 TUBG1 MRPL9 RBM45 PRKCI RCN2 WDR5 MARS1 RO60 MDN1 KIF27 XRCC6 TUBA1C SDHA RUVBL1 DSG1 HSPB1 USO1 RBM4
EXOSC10 SART1 CWC15 EBNA1BP2 ALDH7A1 VPS51 NELFB CPSF7 NSF SLX4 MLKL CLTC CTNNA1 DAZAP1 SRSF5 POLR3D GATAD2A KRT10 GFAP GNB3 RPL19 MIF INTS6 CHERP RUVBL2
SRRM1 NIPSNAP1 RPL23 RPL12 CAPZA1 SCRIB OLA1 PRPF8 SMARCA4 GAPDH ETFA HOXB9 PPM1G ILK API5 YBX3 SRSF2 ACTA2 CKB LRRC40 SHOC2 KIF11 RFC4 STIP1 FUS
GABARAP INTS13 METTL13 SRSF7 LGALS3BP LRRC1 HSPA6 ACTL6A H2AC4 GRWD1 HSPA9 CHD7 NCOR2 TUBB DIAPH1 CDC20 RPL13A USP5 EIF4A1 SSUH2 YWHAE SMARCAD1 MBD3 HADH PPIA
RFC1 CAND1 NUP210 RAE1 CNOT1 TNFAIP2 UBL4A MSH2 RING1 RBBP5 NFKB1 CDK12 USP48 PARP4 YY1 SETX TTBK2 COPS5 RPS16 PPFIA1 HLTF MAGEE2 SFXN1 CDKN2AIP DDX41
CPSF4 TAF12 SHC1 RALY PLK1 XRCC5 MSH6 SSBP1 STAT3 DIDO1 MAGED2 MORF4L2 BAZ1A MYH9 TGM3 ACTR2 NUP153 NAT10 SEC23B DDX42 POLR1C TBC1D2B CDC27 ATM RPS24
AAMP PAK4 PRPF38B EIF4G2 RAD18 EPPK1 THTPA MAP2K7 GTF3C2 SENP3 ERCC1 WDR77 DDX3X GTF3C3 TOP1 KRT2 TOX4 H1-10 RFC3 MED12L CAD TK1 APEH ANK2 THRAP3
NUDT1 HNRNPA2B1 NUP155 SCAF8 HNF4A BZW2 DSC1 EIF2S2 PPP1CC ANXA11 HBS1L ZBTB7C BZW1 RNF130 KTI12 MAP7 CCT2 RPS20 RFC2 ALDH2 RPL5 KRT13 CHD8 HACD3 MYH2
STAB1 HSPA12A EIF2B4 NBR1 KMT2D RPS23 LARS1 EIF2S1 DDX19A LANCL1 CCNT1 CDC5L SEPTIN9 CTTN COPG2 HSPD1 MTPN ATG16L1 GABARAPL2 PCMT1 TUBB3 PAICS PARK7 LMO7 DDX1
MRPL41 PKM NF1 EXOC4 DHX36 EXOSC6 PUF60 UBE2M PFKM ARG1 MRPL44 NAP1L1 VPS33B RAD21 DDX39A RPL23A CNOT3 TTK IK LAS1L PSME3IP1 RAD50 RBBP7 PRMT1 WDR18
YWHAZ PSMD2 EEFSEC PSMC3 H1-2 CSK CDSN PSMC6 TNRC6B KRT76 RBM28 MICU1 RIF1 H4C6 KIF21A TRUB1 KRT3 C11orf58 POLR2A MED12 HDAC2 BUB1B DTYMK LARP7 MOV10
SFPQ PLOD1 FOXO3 TRRAP SPTBN1 SNX12 UMPS NUCLEOLIN EPB41L3 SMC1A ETV6 RPL10L CCT7 ELP1 NOP2 AHSA1 PSMD1 FARSB ACIN1 PDLIM7 PLRG1 DSP PA2G4 EIF3I SF3A3
RBMX ARFGEF2 FASN CDC23 ETF1 SRP19 CPSF1 KRT6B GNA14 AZGP1 EFTUD2 MYH4 AQR ARAP1 SEC23A POGZ HNRNPUL1 ORC3 SNRNP40 MCM2 SNRPG SNRNP200 TANC2 RPS3 TPR
WAPL HIC2 DHX9 PAIP2 PARP1 EXOC5 HNRNPA1 EIF3B PTBP1 HIRA STAG1 FAU EWSR1 NRDC LRRC47 HSD17B4 NCAPG PFN1 KRT5 MRPS21 ANAPC2 U2SURP DLST TBC1D4 NUP37
RNF32-DT MEPCE AGO1 SERPINH1 HSPE1 NUP107 RPS18 PKP3 RACGAP1 RANBP2 RPS19 GTF3C4 NUP93 MED16 HNRNPH3 SMARCE1 HDAC1 RAVER1 ALYREF PEBP1 RPL21 EIF4A3 TLN1 PARVA C18orf32
VIM YEATS4 CNN3 TAF5L PLOD3 PDXK MCCC2 MTREX DBNL LONP1 RPL13 SF3B4 SMCHD1 UBR5 MAP1B TSLIG3A RPS6KB2 LENG9 S100A9 RPS2 SNRNP70 WBP2 SEC31B MORF4L1 COPG1
CANX PDIA6 PSMC5 AP3B1 GEMIN4 HSD17B10 ELF2 ENO1 RPS14 EEF2 TMC1 VARS1 GPC6 ROCK2 DUT PCF11 CDC73 TRA2A RPLP2 SSB FYTTD1 SEPTIN7 KRT6C HNRNPH2 GATAD2B
PKP1 DNAJA1 YAE1 U2AF2 HTATSF1 BRD4 SNUPN SF3B3 CHTOP HSPA4L HSP90AA2P AHNAK EXOSC3 H2BC13 FLG2 SMARCB1 VPS33A GARS1 SRP54 USP10 SH3GLB2 EPRS1 ATG7 SMC2 MELK
RPL3 SRSF11 HNRNPC SRRM2 SRSF1 MRPS31 PSMC1 IRGQ UBE2O INTS12 TCP1 INTS3 NPM1 H2BC21 RPL4 PCBP1 KPNB1 CLP1 ITPK1 EPS8L2 DYNC1LI2 TARS1 UBC KEAP1 FANCD2
TAF15 PHB2 SUPV3L1 SCYL2 EHMT1 PRPF19 LUC7L2 VPS36 RFX1 NACC1 CALR HSPA7 ATP6V1G2 RFC5 GPHN UBE2R2 PRPH SMN2 SNRPB2 YLPM1 PPP2R1A AKAP11 GSTP1 INTS1 SIN3A
KRT24 SAP18 SMC4 POLR2E NSFL1C LTA4H BLMH CPSF3 BUB3 CNOT12 ARGLU1 DMWD DOK7 ENAH SSRP1 RPL7A DDB1 NR2C2 KDM1A FIP1L1 SNRPD3 EXOC1 NUP188 HYOU1 ARHGEF1
ALB CPSF6 UCHL5 TGM1 TARDBP DDX19B CSE1L SNX2 ANXA7 RPS9 TRIM45 GTPBP1 BID XPO5 RPS8 DPF2 SUMO2 PRKDC AFG2B MED4 SMARCC2 TRMT1L SF3B2 MRPS16 BCAS2
DMAP1 RANBP6 TMOD3 HCFC1 CBR1 KRT82 KRT14 CSTA SARS1 PRPF31 RCBTB1 DOCK2 HNRNPL FTSJ3 SMARCC1 HNRNPDL RPTN NOM1 TTLL12 SEH1L PDCD2L BCL2L2-PABPN1 ARF4 SRP72 PPM1D
EXOC7 PPP3CB AGO2 PWP1 SUMO1 COPS3 PRPF6 RPS6 DDX21 HSPA4 AKAP8 KIF2C CCT6A ANAPC7 MRPL58 LRWD1 NCAPH PSMC4 GUCY2F MRE11 PABPC4 PYGL GSPT1 MAP2K4 FHOD1
GEMIN6 TFG GPS2 PDCD6IP CHEK1 NBN RPL10 RBM14 EIF3A KRT75 PRP4K SLC5A3 KRT80 PARP6 STRBP RPL34 RTRAF COPB1 STBD1 PELP1 POLR3E SLC25A5 HNRNPD DNAJC9 UPF2
DCTN2 DDX5 NEDD4 PRCC UBE2S U2AF1 RPS7 HSP90AB1 TUBA3E AP1B1 ATP5F1A RBBP4 UBN1 RPL24 RSL1D1 PRPF3 DNM1L GTPBP4 ZNF638 DOCK1 SUPT16H SMARCA5 UBE2N DDX47 COPA
RPLP0 RAB11FIP5 NOLC1 DAP3 BCLAF1 NUF2 PACS1 NAP1L4 ACAT1 HIP1R ATG4B PEX5 GMPS SRSF6 DYNC1LI1 HK1 RRP1 CCT8 SYMPK NFIC GYS1 DOCK8 IGF2BP3 HNRNPU SREK1
IMPDH2 UPF1 KRT9 LMNA INTS8 KRT31 SERPINB3 DHX30 PRDX6 THAP1 MTA3 PPP2R2C PPP1CA LARP1 ANKFY1 KRT85 EIF3H IPO9 PGM1 UNC45A CPSF2 GFM2 PKN2 RBM17 YTHDC2
SH3GLB1 RPL11 PICALM PAK1 RPL18 HADHB DNAJC13 VASP HNRNPA0 GULP1 EIF2D VCP HNRNPH1 APBB1IP EIF2AK2 MAP1LC3C DNAJC10 RNF2 TSG101 NCAPD2 RPS25 SHMT2 ARCN1 NIPSNAP2 KARS1
RPA1 PDCD6 ARF5 DNM2 RPL28 HSPA1L ENO2 NR2F6 GTF2I MAP2K2 RPL30 DHX15 NR2F2 MAP1LC3B DOK1 RBM15 RPL22 PHB1 PSMC2 DDX24 PTBP3 DDX23 BRD7 HNRNPK KRT71
ARFIP1 RPL8 P4HB CSNK2A1 PIK3R4 GPATCH4 KRT16 SPEN RNF17 NUDCD1 TPX2 PSMD11 ORC2 SNRPA1 EIF2S3 HNRNPF RRBP1 POLD1 OXSR1 SNW1 NCOR1 BCL7C CDC16 IQGAP1 NAA15
RPLP1 GOLGB1 KPNA2 KPNA1 FKBP4 ERCC6L G3BP1 DRG1 EEF1A2 CAPG TAOK1 BUB1 MYBBP1A CLTCL1 KNL1 SNRPD2 SNRPB CCT3 AURKA CSNK2B HSPA5 ARHGEF2 SNRPD1 PDIA3 EIF5B
SDE2 LIMS1 ERAL1 RPS15A CHD4 EEF1B2 PRPF40A EHD4 PPP2R1B POLR2G RBM7 EHD1 FEN1 PSTPIP2 UBA52 LRRC15 USP39 DIAPH3 G3BP2 PUM2 TUBGCP3 SYNCRIP KRT1 KRT33B ARID1A
NUP88 AURKB PRKAG1 SERBP1 RIOK1 RPS17 ACTB RPL31 UFM1 CUL1 DEPDC7 TRIP13 NUDT21 GTF3C5 MLH1 DCTN1 KYAT3 CARM1 TRIM21 PRDX4 ATR NOC3L ABCF3 DYNC1H1 PLS3
HAUS7 DDX17 ATG3 PRDX1 TBL1XR1 CKAP5 HSPA1B NELFCD HUWE1 PRDX3 SMARCD1 RPL10A GFM1 CARD10 RNH1 TMPO THOC6 TUBGCP4 SRSF3 EIF3G DGAT2L7P GPI ACTR1A SF3A2 DOCK5
THOC1 GABARAPL1 SQSTM1 TUT4 KIF4A NONO DHX8 MTA2 ANLN RPS5 EXOC3 PLIN3 AHCYL2 MDH2 WIZ CHD1L CDK3 PTBP2 SNRPE RCOR1 SEC24C IPO5 NFKB2 ANAPC1 PRDX2
MAP2K3 PELO EEF1G GPN3 MPP2 EIF3L FTO ZNF282 WRNIP1 COPB2 CDK9 RBM4B RFX5 PBRM1 PSMD13 STAG2 PSMD3 SF3A1 CCT4 AGL MARK2 TIA1 IPO7 UBE2Q1 VRK1
TLN2 UFC1 TWF1 NCBP1 CLINT1 ILF2 RANGAP1 SNRPF HSPA8 TAF9 LAP3 CDK1 SLX1B KHDRBS1 PLEC PCBP2 ALKBH2 TCOF1 RPS11 STRAP BABAM1 CKAP4 CLASP1 PAXIP1 BRD8
PABPC1 MACF1 TRIP12 NRG1 SLC25A3 CSTF3 AASDHPPT PURA WDR33 RPL14 CBS RPS10 ADNP RPL7 PSPC1 HELLS ECHS1 GTF3C1 HNRNPA3 EEF1A1 BRD2 ZNF326 TNPO1 TRIM28 KIFBP
CNOT10 GM2A AFG2A EXOC2 YBX1 AAK1 PNN PUM1 GANAB HNRNPM RPS4X LLGL1 SRP68 WDR62 MRPS11 RXRB MRPL15 CTNND1 EDC4 SPTAN1 CPNE3 RPL27 C1QBP KRT77 SNRPA
RPL35A TUBB4B HOXC9 KRT6A SSR4 RPS13 GSDME RPL6 SMC3 ILF3 NIPBL LDLRAP1 ATG13 LYAR
